Organism: Aspergillus nidulans FGSC A4
Source: Gene Ontology annotations
Aspect: molecular function
Evidence codes: IBA biological aspect of ancestor

Genes annotated directly (1):
- ANIA_03129 (protein prpA): enables, IBA

GO term: NAD+-protein mono-ADP-ribosyltransferase activity
Catalysis of the reaction: amino acyl-[protein] + NAD+ = H+ + (ADP-D-ribosyl)-amino acyl-[protein] + nicotinamide.
Identifier: GO:1990404
Synonyms: protein ADP-ribosylase activity; protein mono-ADP-ribosyltransferase activity
Parent terms: is a pentosyltransferase activity; is a catalytic activity, acting on a protein
